ELK1
Homo sapiens, miEAA, miRTarBase mature

microRNAs (53):
- hsa-miR-103b
- hsa-miR-1225-3p
- hsa-miR-1233-3p
- hsa-miR-125a-3p
- hsa-miR-143-5p
- hsa-miR-150-5p
- hsa-miR-1587
- hsa-miR-186-5p
- hsa-miR-203b-5p
- hsa-miR-2116-3p
- hsa-miR-214-5p
- hsa-miR-216b-3p
- hsa-miR-3135a
- hsa-miR-3135b
- hsa-miR-3151-3p
- hsa-miR-3177-5p
- hsa-miR-3192-3p
- hsa-miR-329-3p
- hsa-miR-362-3p
- hsa-miR-3620-5p
- hsa-miR-3652
- hsa-miR-378g
- hsa-miR-3941
- hsa-miR-4294
- hsa-miR-4430
- hsa-miR-4492
- hsa-miR-4498
- hsa-miR-4527
- hsa-miR-4639-3p
- hsa-miR-4656
- hsa-miR-4675
- hsa-miR-4704-3p
- hsa-miR-4713-5p
- hsa-miR-4741
- hsa-miR-4774-3p
- hsa-miR-5001-5p
- hsa-miR-504-3p
- hsa-miR-532-3p
- hsa-miR-552-3p
- hsa-miR-5698
- hsa-miR-603
- hsa-miR-6499-3p
- hsa-miR-6503-5p
- hsa-miR-6718-5p
- hsa-miR-6753-3p
- hsa-miR-6773-3p
- hsa-miR-6777-3p
- hsa-miR-6829-5p
- hsa-miR-7107-3p
- hsa-miR-762
- hsa-miR-7851-3p
- hsa-miR-8485
- hsa-miR-939-3p
